Organism: Drosophila melanogaster
Source: FlyEnrichr library GO Biological Process GeneRIF
Set type: genes linked to the term through PubMed papers that mention both

Genes (17):
- Burs (Bursicon)
- chico (chico)
- Cirl (Calcium-independent receptor for alpha-latrotoxin)
- CrebB (Cyclic-AMP response element binding protein B)
- dnc (dunce)
- Dop1R2 (Dopamine 1-like receptor 2)
- for (foraging)
- Gyc76C (Guanylyl cyclase at 76C)
- hang (hangover)
- htt (huntingtin)
- Octalpha2R (alpha2-adrenergic-like octopamine receptor)
- pHCl-1 (pH-sensitive chloride channel 1)
- Pka-C1 (Protein kinase, cAMP-dependent, catalytic subunit 1)
- rut (rutabaga)
- sog (short gastrulation)
- Syn (Synapsin)
- wnd (wallenda)

Gene set: cyclic nucleotide metabolic process (GO:0009187)
